Set: Rhegmatogenous Retinal Detachment
Species: Homo sapiens
Database: Harmonizome dataset DisGeNET Gene-Disease Associations
Description: A type of retinal detachment associated with a retinal tear, that is, with a break in the retina that allows fluid to pass from the vitreous space into the subretinal space between the sensory retina and the retinal pigment epithelium. (Human Phenotype Ontology, HP_0012230)
Link: https://www.disgenet.org/browser/0/1/0/C0271055
Set type: disease
Association: gene-disease associations curated from genetic association studies
Measurement: genetic association by data aggregation from genome-wide association and other genetic association studies

Genes (44):
ALDOA APOA1 BAX BCL2 CALCR CALR CAPN5 CASP3 CCL2 CCL26 CERS2 COL2A1 CXCL1 CXCL8 DCN ENO2 F2 FZD4 HIF1A IL10 IL1A IL1B IL6 IMPACT LOX
MTFMT NDP PGK1 PIWIL4 PLXNA2 PVR RBP4 RPE SERPINC1 SERPINE1 SETD2 SLC2A1 SLC6A8 TGFB1 TGFB2 TIMP1 TNF VEGFA VIM
